KLF4 (KLF transcription factor 4)
Homo sapiens, ChEA3 tissue library, colon

Content: genes co-expressed with the factor in samples of this tissue

Co-expressed genes (300):
KLF6, JUND, FOS, FOSB, JUN, DUSP1, MIDN, IER2, SLC25A25, JUNB, EGR1, NR4A1, OTUD1, ATF3, PPP1R15A, CSRNP1, NRARP, CH507-42P11.8, ZFP36L2, ELF3, ARHGEF10L, DUSP8, TRPM4, EPHA10, ABR,
LLGL2, GRAMD4, PER2, RAPGEFL1, RHOB, SACK1E, DLL1, CLDN3, ESRRA, ZNF703, GAK, ARHGAP44, AMN, CDC50B, MYLIP, PER1, CEP170B, ZFP36, NFKBIZ, PLEKHA6, TLE1, PFKL, ANKRD9, SIK1, ERBB2,
CAPN5, DNM2, DGKQ, MINK1, TFCP2L1, CEBPA, MAPK13, NBL1, ACADS, GNA11, BDH1, YPEL5, TPCN1, PIK3C2B, GBA2, SMPD3, MLXIP, CDX1, ADCY6, UBC, ST14, DAB2IP, ARHGEF16, HSD11B2, SLC22A23,
GALNT12, PPP1R13B, BAG1, MCF2L, NHSL3, PLK3, NPIPB3, RAB11FIP1, ENGASE, CC2D1A, MAN2C1, SRSF5, FCSK, MIGA2, LTBP4, CAMSAP3, PLEKHH1, C11orf96, IHH, KLF3, FZD5, CDC42BPG, MGAT4B, BICDL2, MAST2,
GPT, HSPA1A, B4GALNT3, SLC66A2, ZC3H12A, RP11-231C14.4, DNAJB1, TCIM, MATN2, SIPA1L2, CLDN4, NFKBIA, CNNM4, LDHD, CES3, TJP3, CDC42EP4, TRAK1, TST, PHYKPL, REXO1, SHROOM1, MMP15, LGALS4, MCL1,
GSTK1, SOCS3, D2HGDH, MAMDC4, MT-ND1, PADI2, CAPN15, SPATA2, VIPR1, PPP1R15B, MYO1D, AC234582.2, CD69, IMPA2, MT-CO3, ZDHHC7, PTK6, NEO1, FBXL14, ATP2C2, RFLNA, GAS6, SOWAHC, SLC6A7, SUCLG2,
SLC44A4, MTMR11, NR2F6, HERPUD1, EPS8L3, IER5, DOP1B, PDE8A, H6PD, GPD1L, WNK2, TOB2, HBEGF, PCK1, ATP2A3, HADH, PPP1R1B, GOLM1, TMPRSS2, ZBTB7B, ACADVL, RALGDS, PLXNB1, MYH14, PGAP3,
MYO7B, CLDN7, EFNB2, IRF6, INF2, ANXA11, CKMT1A, TRAF4, ARHGAP27, SEMA4G, HSPA1B, SLC39A5, MISP, CITED2, NPIPB5, MT-CYB, PLEKHG6, CDC42EP5, ZNF219, ZFYVE28, NOXA1, ABCC3, JOSD1, EEIG1, HOXA5,
TSPAN15, MBOAT1, AKAP1, PLCD3, CMBL, GARIN4, KIF13B, WNK4, JDP2, SLC9A1, ASAP3, AKAP17A, C1orf21, SPIRE2, PTPRF, SH3RF2, GLTP, SCARA5, NUDT16, INAVA, CGN, DAGLA, OSBPL7, BAIAP2L2, ERN2,
ABO, HNF4A, SRC, ESRP2, PITPNM3, EYA2, CDHR1, PRR5L, EPHX2, RAB40C, KCNK5, PTGER4, HACL2, SH3PXD2A, PCDH1, BTG1, STK11, RAVER2, FAM110C, DNAJA4, SEPHS2, FOSL2, CWH43, CHP2, ZDHHC3,
DUSP2, TPRN, TMEM54, HOOK2, PRR15, PDCD4, RETSAT, LIMK2, HDHD3, ACSS2, TMEM259, TSC22D3, RPS6KA1, NET1, STAP2, VPS51, EXOC3L4, RPL31P47, TNFAIP3, TRABD2A, GSN, TP53I3, ID4, GTPBP6, NEURL1B,
SPRY2, TMT1A, TLE2, IRS2, MICAL3, AOC1, CASD1, ALKBH7, MOB3B, ADAP1, ARF6, VDR, MKNK2, GMPPB, METRNL, MCU, CLMN, PFKFB2, SLC22A5, TSC2, KLF2, PXMP2, SYT13, URAD, HEXIM1
